# somatic recombination of immunoglobulin genes involved in immune response

Organism: Xenopus tropicalis
Source: Gene Ontology annotations
Aspect: biological process
Evidence codes: IBA biological aspect of ancestor

The process in which immunoglobulin genes are formed through recombination of the germline genetic elements, also known as immunoglobulin gene segments, within a single locus following the induction of and contributing to an immune response.

Genes annotated directly (1):
- msh2 (mutS homolog 2): involved in, IBA

Further genes annotated to more specific terms (3):
- batf (basic leucine zipper transcription factor, ATF-like)
- rnf168 (ring finger protein 168, E3 ubiquitin protein ligase)
- sanbr (SANT and BTB domain regulator of CSR)

Identifier: GO:0002204
Parent terms: is a somatic diversification of immunoglobulins involved in immune response; is a somatic recombination of immunoglobulin gene segments
Child terms with annotated genes: isotype switching (3)
